# tlymphocytes

Organism: Homo sapiens
Source: Harmonizome dataset GeneRIF Biological Term Annotations
Set type: biological term
Association: gene-biological term associations from literature-supported statements describing functions of genes
Measurement: association by literature curation

Genes (81):
PRL IL21 CHN2 CHN1 MTOR SHC1 GPR65 CD4 STOML2 GPT NFKB1 RAC1 CR1 STAT5A PTHLH HLA-E CD27 APOBEC3F HLA-G IRF1 CNR1 KIF11 THY1 NOS2 RHOA
BANF1 KCNN2 GZMB TIAL1 HSPA1A FOXP3 TEC TNFSF11 TNFSF10 CCR5 PRKCE BIRC5 KIR2DS2 LEPR AGTR1 IL2 GAS5 NFIB ACKR4 ZAP70 MIR146A SAMHD1 ITGB2 ICOS WFDC1
CAPN3 MIR223 AGRN B3GAT1 CD80 MET CD3G VDR STAT5B BTN3A1 EP300 IL4 PRKCA CASQ2 ABCC4 HSPA1B CD3D CD8A CXCR3 PLP1 NR3C1 ITGAE HDAC6 BCL2 ITGA2
RYR1 IFNG TNFSF9 IL17A PTH1R ITGAL
